GOMF_PEPTIDASE_ACTIVITY
Homo sapiens, MSigDB 2026.2.Hs, GO molecular function

peptidase activity

Exact source: GO:0008233

Members (598):
ACE, ACE2, ACOT2, ACR, ACTMAP, ADAM10, ADAM11, ADAM12, ADAM15, ADAM17, ADAM18, ADAM19, ADAM2, ADAM20, ADAM21, ADAM22, ADAM23, ADAM28, ADAM29, ADAM30, ADAM32, ADAM33, ADAM7, ADAM8, ADAM9,
ADAMDEC1, ADAMTS1, ADAMTS10, ADAMTS12, ADAMTS13, ADAMTS14, ADAMTS15, ADAMTS16, ADAMTS17, ADAMTS18, ADAMTS19, ADAMTS2, ADAMTS20, ADAMTS3, ADAMTS4, ADAMTS5, ADAMTS6, ADAMTS7, ADAMTS8, ADAMTS9, ADGB, ADGRG6, AFG3L2, AGBL1, AGBL2,
AGBL3, AGBL4, AGBL5, AGTPBP1, AMZ1, AMZ2, ANPEP, AOPEP, APEH, ASPRV1, ASRGL1, ASTL, ATG4A, ATG4B, ATG4C, ATG4D, ATP23, ATXN3, ATXN3L, AZU1, BACE1, BACE2, BAP1, BLMH, BMP1,
BRCC3, C1R, C1RL, C1S, C2, CAPN1, CAPN10, CAPN11, CAPN12, CAPN13, CAPN14, CAPN15, CAPN2, CAPN3, CAPN5, CAPN6, CAPN7, CAPN8, CAPN9, CAPNS1, CAPNS2, CARD16, CARD17P, CARD18, CARD8,
CASP1, CASP10, CASP12, CASP14, CASP2, CASP3, CASP4, CASP5, CASP6, CASP7, CASP8, CASP9, CELA1, CELA2A, CELA2B, CELA3A, CELA3B, CFAP44, CFB, CFD, CFI, CFLAR, CHMP1A, CIROP, CLCA1,
CLCA2, CLCA4, CLPP, CLPX, CMA1, CNDP1, CNDP2, COPS4, COPS5, CORIN, CPA1, CPA2, CPA3, CPA4, CPA5, CPA6, CPB1, CPB2, CPD, CPE, CPM, CPN1, CPNE1, CPO, CPQ,
CPS1, CPVL, CPXM1, CPXM2, CPZ, CSTL1, CTRB1, CTRB2, CTRC, CTRL, CTSA, CTSB, CTSC, CTSD, CTSE, CTSF, CTSG, CTSH, CTSK, CTSL, CTSO, CTSS, CTSV, CTSW, CTSZ,
CYLD, DAG1, DCD, DDI1, DDI2, DESI1, DESI2, DHH, DNPEP, DPEP1, DPEP2, DPEP3, DPP10, DPP3, DPP4, DPP6, DPP7, DPP8, DPP9, ECE1, ECE2, ECEL1, EIF3F, EIF3H, ELANE,
ENDOU, ENPEP, ERAP1, ERAP2, ERMP1, ESPL1, F10, F11, F12, F2, F3, F7, F9, FAM111A, FAM111B, FAP, FOLH1, FOLH1B, FURIN, GGH, GGT1, GGT3P, GGT5, GGT6, GGT7,
GGTLC1, GGTLC2, GGTLC3, GZMA, GZMB, GZMH, GZMK, GZMM, HABP2, HGFAC, HINT1, HM13, HP, HPN, HPR, HTRA1, HTRA2, HTRA3, HTRA4, IDE, IHH, IMMP1L, IMMP2L, JMJD7, JOSD1,
JOSD2, KDM8, KEL, KLK1, KLK10, KLK11, KLK12, KLK13, KLK14, KLK15, KLK2, KLK3, KLK4, KLK5, KLK6, KLK7, KLK8, KLK9, KLKB1, LACTB, LAP3, LGMN, LMLN, LNPEP, LONP1,
LONP2, LPA, LTA4H, LTF, LVRN, MALT1, MASP1, MASP2, MATCAP1, MBTPS1, MBTPS2, MEP1A, MEP1B, METAP1, METAP1D, METAP2, MINDY1, MINDY2, MINDY3, MINDY4, MINDY4B, MIPEP, MME, MMEL1, MMP1,
MMP10, MMP11, MMP12, MMP13, MMP14, MMP15, MMP16, MMP17, MMP19, MMP2, MMP20, MMP21, MMP23B, MMP24, MMP25, MMP26, MMP27, MMP28, MMP3, MMP7, MMP8, MMP9, MPND, MYSM1, NAALAD2,
NAALADL1, NAPSA, NCSTN, NLN, NLRP1, NPEPL1, NPEPPS, NPEPPSP1, NRDC, NRIP2, NRIP3, NUDT16, OMA1, OTUB1, OTUB2, OTUD1, OTUD3, OTUD4, OTUD5, OTUD6A, OTUD6B, OTUD7A, OTUD7B, OTULIN, OVCH1,
OVCH2, PAPPA, PAPPA2, PARK7, PARL, PCSK1, PCSK2, PCSK4, PCSK5, PCSK6, PCSK7, PCSK9, PDIA3, PEPD, PGA3, PGA4, PGA5, PGC, PGPEP1, PGPEP1L, PHEX, PIDD1, PIGK, PIK3IP1, PIP,
PITRM1, PLAT, PLAU, PLBD1, PLG, PM20D2, PMPCA, PMPCB, PRCP, PREP, PREPL, PROC, PROZ, PRRG1, PRRG2, PRRG3, PRRG4, PRSS1, PRSS12, PRSS16, PRSS2, PRSS21, PRSS22, PRSS23, PRSS27,
PRSS29P, PRSS3, PRSS33, PRSS36, PRSS38, PRSS3P2, PRSS41, PRSS42P, PRSS45P, PRSS46P, PRSS47P, PRSS48, PRSS50, PRSS51, PRSS53, PRSS54, PRSS55, PRSS56, PRSS57, PRSS58, PRSS8, PRTN3, PSEN1, PSEN2, PSMA6,
PSMB10, PSMB11, PSMB5, PSMB6, PSMB7, PSMB8, PSMB9, PSMD14, RBP3, RCE1, RELN, REN, RHBDD1, RHBDD2, RHBDD3, RHBDL1, RHBDL2, RHBDL3, RNPEP, RNPEPL1, SCPEP1, SCRN1, SCRN2, SCRN3, SEC11A,
SEC11B, SEC11C, SENP1, SENP2, SENP3, SENP5, SENP6, SENP7, SENP8, SFRP1, SHH, SPG7, SPPL2A, SPPL2B, SPPL2C, SPPL3, SPRTN, ST14, STAMBP, STAMBPL1, TANK, TASP1, THOP1, TINAG, TLL1,
TLL2, TMEM59, TMPRSS11A, TMPRSS11B, TMPRSS11D, TMPRSS11E, TMPRSS11F, TMPRSS12, TMPRSS13, TMPRSS15, TMPRSS2, TMPRSS3, TMPRSS4, TMPRSS5, TMPRSS6, TMPRSS7, TMPRSS9, TNFAIP3, TPP1, TPP2, TPSAB1, TPSB2, TPSD1, TPSG1, TRABD2A,
TRABD2B, TRHDE, TYSND1, UBAC2, UCHL1, UCHL3, UCHL5, UFD1, UFSP1, UFSP2, UNC5CL, UQCRC2, USP1, USP10, USP11, USP12, USP13, USP14, USP15, USP16, USP17L1, USP17L10, USP17L11, USP17L12, USP17L13,
USP17L15, USP17L17, USP17L18, USP17L19, USP17L2, USP17L20, USP17L21, USP17L22, USP17L23, USP17L24, USP17L3, USP17L4, USP17L5, USP17L6P, USP17L7, USP17L8, USP18, USP19, USP2, USP20, USP21, USP22, USP24, USP25, USP26,
USP27X, USP28, USP29, USP3, USP30, USP31, USP32, USP33, USP34, USP35, USP36, USP37, USP38, USP39, USP4, USP40, USP42, USP43, USP44, USP45, USP46, USP47, USP48, USP49, USP5,
USP50, USP51, USP53, USP54, USP6, USP7, USP8, USP9X, USP9Y, USPL1, VASH1, VASH2, VCPIP1, XPNPEP1, XPNPEP2, XPNPEP3, YBEY, YME1L1, YOD1, ZC3H12A, ZMPSTE24, ZRANB1, ZUP1
